Organism: Homo sapiens
Source: Harmonizome dataset GeneSigDB Published Gene Signatures
Set type: PubMedID
Association: gene-PubMedID associations by PubMedID of publication reporting gene signature
Measurement: association by data aggregation

Genes (463):
LUM, TRAF5, CHEK1, PRRX2, KNTC1, TGFB1I1, MCM3, PTTG2, NETO2, MCM4, HGF, LBH, FZD2, MYH10, PHGDH, U2AF1, ANKRD28, NUP107, DNAJC9, KIF2C, IMPA2, TRIP13, NQO1, TUBGCP3, NUCB2,
UBE2C, ALDH2, CCN1, RFC5, LMNB1, HMMR, TREX2, CDC7, PAWR, PLPP3, TLE4, MAN1C1, TCF21, CDK10, TPX2, DCK, TAGLN, SELENOP, HHEX, LMO7, ATP10A, KIF20A, RBMX, CDH11, PTN,
NPR3, PRIM1, PIGN, ATP2A2, CCNE2, BUB1, TNFSF4, PLK4, MELK, CKAP2, COMMD4, FLOT1, DCN, MDK, DKK1, MCAM, RAB23, APOBEC3B, XIST, DHFR, MCM6, SFPQ, FSTL3, CHL1, CASP1,
MAGED4, RRM2, RUFY2, CDC6, HACD1, C1R, KIF23, IDH2, CDKN1C, COL4A1, COL1A2, SDCCAG8, AMOTL2, AUTS2, MET, TRIM5, FANCL, HMGB3, PTGS1, GMNN, AK5, TCEA2, COL16A1, LIG1, ZNF22,
DNMT1, ITGB3BP, NUP155, AXL, CDKN1B, RBM12, LMNA, GREM1, KIF13A, BIRC5, SIX1, FZD7, PTTG1, AMIGO2, OXCT1, SPARC, SPC25, NEXN, CDCA8, KIF14, MPHOSPH9, DZIP3, RAD54B, PDGFRB, FBN2,
SERPINE1, FGF7, TRA2A, TBX2, CDH6, RPS6KA2, TTF2, SLC1A4, AKR1C1, TGFB1, SDC3, MCM10, CDKN3, ZWINT, ACTG2, PLSCR1, DDX11, COL1A1, ILF3, CDH2, TES, FEN1, GLI2, NEDD9, PDCD1LG2,
CRLF1, GUSB, BCCIP, CDCA3, SNX7, CCNB2, COL14A1, KIF11, KDELR2, SERPINH1, CASP8AP2, GBP1, H2AZ2, SCG2, KCNMA1, MSH6, SEMA3A, KLF2, LRRN3, NADSYN1, COL7A1, HDAC5, IFITM1, BARD1, RFC3,
PRDX6, SERPING1, PBX1, MAD2L1, ACTA2, CSE1L, HELLS, ARG2, COL3A1, NSD2, CYBRD1, RECQL4, PLCB1, ELF4, FGFR1, GCAT, APBA2, BRIP1, NUP62, SPAG5, DGKI, FANCA, NUP37, CCN2, PRPS1,
MACROH2A2, CENPE, RNASEH2A, B4GALT4, MCM7, HSPB1, PLXND1, EFEMP1, ARHGAP11A, CSRP2, CRYAB, XRCC4, TRIM34, WEE1, NDN, FH, NQO2, EPS8, GRSF1, CALD1, SLC39A8, CDC25A, VAMP5, NASP, ASPM,
COL18A1, RBL1, TCF3, COL5A2, PDGFRL, ZFPM2, CDC20, NRAS, RPA3, CDC25B, LTBP1, USP1, COL5A1, QKI, DUSP10, MSH2, BRCA1, COL15A1, OSGEPL1, GADD45B, CXCL12, SYNJ2, MYLK, NNT, CDKN2C,
LCAT, LBR, ZNF532, MYBL1, WFDC1, EWSR1, HSD17B2, EFEMP2, LOXL1, ATP2B4, TACC3, PTGER2, ACAA2, SHCBP1, SDC2, FANCG, GLUL, MYBL2, CREB3L1, ADAMTS5, CENPF, TRO, KLF4, LOX, LIN7A,
MOXD1, PRKAR2B, TNFAIP8, RFC4, MEIS1, RELN, NR1D2, TEK, PCNA, SGCD, AURKB, IL1R1, NUSAP1, CRIM1, WDHD1, ID1, MFAP4, EHD2, MRE11, PSIP1, HMGN2, EFS, ID4, C1S, SEC24D,
STMN1, DONSON, CHAF1A, RASSF2, TCF4, SNAP25, TK1, SETMAR, FKBP11, RACGAP1, ITPR3, EDNRB, GPR161, PIR, NMI, SGCE, SLC4A4, ALMS1, CDC25C, POLE2, POLD3, TPM1, DLEU2, ADAMTS1, EZH2,
IGF1R, MCM2, CCNB1, ATP10D, G6PD, CKS1B, USP13, RAB27A, FST, TOPBP1, CDC14B, FLNA, CENPA, DCLRE1C, KISS1, FBLN1, CLU, TNC, PXMP2, SYNE1, GAS6, RRM1, CUEDC1, ZFP36L2, DPYSL3,
KCNK2, DEK, ALCAM, NUDT1, E2F1, GSTM4, DOCK10, DSP, PLCB4, SLC23A2, ARHGEF10, FOSL1, ABCC3, TOP2A, SEPTIN6, MATN3, ASF1B, HMGB2, ITGA4, MMD, GYG2, IGFBP3, PDGFD, FBN1, RAPGEF2,
RAD51, SOX11, EPB41L2, ID3, EDIL3, PLK1, BTG3, ABHD3, CNN1, HNRNPDL, GNRH1, NR5A2, COL4A2, CCNA2, PRRX1, HMGB1, FGL2, RECK, TTK, TMPO, GPSM2, NR2F1, SV2A, SOX4, TIMELESS,
CTSC, PDGFRA, SOCS2, NEK2, STAG1, DDAH2, SKP2, ID2, SYNGR1, JADE1, RPL39L, ENPP2, ADARB1, ATP9A, SALL1, IL15, LTBP4, ALDH3B1, MATN2, FBXO5, KIT, H2AX, ARID5B, ELN, POLQ,
ADGRA2, BDNF, FARP1, BTN3A3, GTSE1, CDT1, MCM5, RERE, ARHGAP19, IL11RA, EXOSC8, FOXM1, PRC1, BUB1B, KIF4A, EPAS1, RASA4, SLC38A2, FLNC, SLC7A11, FGF1, NR4A2, ZNF395, POLA2, BST1,
EDNRA, ZDHHC13, LMOD1, NNMT, BRCA2, DUT, DEPDC1, TCIRG1, P3H2, ATAD2, MRPL23, TYMS, SCARA3

Gene list: 15489886-TableS1b
Study: PMID:15489886
Link: http://genesigdb.org/genesigdb/signaturedetail.jsp?signatureId=15489886-TableS1b
